Organism: Mus musculus (genes given as human orthologs)
Source: Harmonizome dataset MPO Gene-Phenotype Associations
Set type: phenotype
Association: gene-phenotype associations from phenotyping studies of knockout mice
Measurement: association by various assays depending on phenotype

Genes (16):
AIRE CCR7 CDO1 FAM20C FAS FOXC1 ID3 IL4 MAP3K14 MC5R NFKBIZ NRTN TGFB1 THBS1 TRAF3IP2 XCL1

Gene set: abnormal lacrimal gland physiology
any functional anomaly of the glands that secrete tears (Mammalian Phenotype Ontology, MP_0001348)
Link: http://www.informatics.jax.org/searches/Phat.cgi?id=MP:0001348
